Cell type: DLCT6b_106, allen brain
Species: Homo sapiens
Database: Human Reference Atlas ASCT+B tables
Located in: cerebral cortex
Organ: allen brain
References: Siletti, Kimberly et al. 2022. "Transcriptomic diversity of cell types across the adult human brain." bioRxiv. https://doi.org/10.1101/2022.10.12.511898; https://doi.org/10.1101/2022.10.12.511898

Gene markers (3):
CTD-2050E21.1, EDNRA, RP11-81D17.1
